Organism: Mus musculus
Source: MSigDB 2026.2.Mm, Mammalian Phenotype Ontology

Members (40):
- Bmi1 (Bmi1 proto-oncogene, polycomb ring finger)
- Btg2 (BTG anti-proliferation factor 2)
- Cdx1 (caudal type homeobox 1)
- Cdx2 (caudal type homeobox 2)
- Cyp26a1 (cytochrome P450, family 26, subfamily a, polypeptide 1)
- E2f6 (E2F transcription factor 6)
- Fgfr1 (fibroblast growth factor receptor 1)
- Gdf11 (growth differentiation factor 11)
- Gsc (goosecoid homeobox)
- Gt(ROSA)26Sor (gene trap ROSA 26, Philippe Soriano)
- Hoxa4 (homeobox A4)
- Hoxa5 (homeobox A5)
- Hoxb2 (homeobox B2)
- Hoxb4 (homeobox B4)
- Hoxb5 (homeobox B5)
- Hoxb6 (homeobox B6)
- Hoxb8 (homeobox B8)
- Hoxc8 (homeobox C8)
- Hoxd4 (homeobox D4)
- Kmt2a (lysine (K)-specific methyltransferase 2A)
- Mllt3 (myeloid/lymphoid or mixed-lineage leukemia; translocated to, 3)
- Mtf2 (metal response element binding transcription factor 2)
- Pcgf2 (polycomb group ring finger 2)
- Pcgf6 (polycomb group ring finger 6)
- Pds5a (PDS5 cohesin associated factor A)
- Pgap1 (post-GPI attachment to proteins 1)
- Phc1 (polyhomeotic 1)
- Phc2 (polyhomeotic 2)
- Psip1 (PC4 and SFRS1 interacting protein 1)
- Rara (retinoic acid receptor, alpha)
- Rarb (retinoic acid receptor, beta)
- Rarg (retinoic acid receptor, gamma)
- Rnf2 (ring finger protein 2)
- Rps7 (ribosomal protein S7)
- Scmh1 (Scm polycomb group homolog 1)
- Sf3b1 (splicing factor 3b, subunit 1)
- Sf3b4 (splicing factor 3b, subunit 4)
- Suz12 (SUZ12 polycomb repressive complex 2 subunit)
- Tasp1 (taspase, threonine aspartase 1)
- Wnt3a (WNT family member 3A)

Gene list: MP_CERVICAL_VERTEBRAL_TRANSFORMATION
homeotic transformation of any cervical vertebrae to adopt the fate of another vertebrae
Exact source: MP:0004615
